LMO2 (LIM domain only 2) (part 1 of 3)
Homo sapiens, TFLink, small- and large-scale evidence

Targets (7341):
A1CF, A2M, AAMDC, AAMP, AAR2, AARD, AARS1, AARS2, AARSD1, AASDH, ABCA2, ABCA3, ABCA5, ABCA7, ABCB10, ABCB5, ABCB9, ABCC4, ABCC5, ABCC9, ABCD1, ABCF3, ABCG4, ABHD10, ABHD12,
ABHD13, ABHD14A-ACY1, ABHD14B, ABHD15, ABHD17B, ABHD17C, ABHD2, ABHD3, ABI2, ABITRAM, ABL1, ABLIM2, ABLIM3, ABRAXAS2, ABT1, ABTB1, ABTB2, ACAA1, ACACB, ACAD10, ACAD8, ACAD9, ACADSB, ACAN, ACAP2,
ACAT1, ACBD3, ACBD5, ACBD6, ACBD7, ACER2, ACHE, ACKR2, ACLY, ACO1, ACOT11, ACOT13, ACOT8, ACOX1, ACOX3, ACOXL, ACP2, ACP3, ACP6, ACSF2, ACTA2, ACTL10, ACTL6A, ACTN3, ACTR10,
ACTR1A, ACTR2, ACTR3, ACTR6, ACTRT2, ACVR1, ACVR1B, ACVR2A, ACVRL1, ACYP1, ACYP2, ADAM11, ADAM17, ADAM22, ADAM28, ADAM8, ADAM9, ADAMDEC1, ADAMTS1, ADAMTS14, ADAMTS19, ADAMTS3, ADAMTS4, ADAMTS5, ADAMTS6,
ADAP2, ADAR, ADAT2, ADAT3, ADCK1, ADCK2, ADCY3, ADCY7, ADCY8, ADCY9, ADCYAP1R1, ADD1, ADGB, ADGRA3, ADGRB3, ADGRE3, ADGRF1, ADGRF5, ADGRG3, ADGRG5, ADGRG6, ADGRG7, ADGRL1, ADGRV1, ADH1A,
ADH5, ADHFE1, ADIRF, ADISSP, ADK, ADM, ADM2, ADM5, ADNP, ADO, ADORA2A, ADORA3, ADPGK, ADPRM, ADPRS, ADRA1D, ADRA2A, ADRA2B, ADRB1, ADRB3, ADSL, ADSS1, AFAP1L1, AFDN, AFF1,
AFF3, AFG1L, AFG2A, AFG2B, AFG3L2, AFMID, AFTPH, AGA, AGAP2, AGBL2, AGBL5, AGK, AGL, AGO4, AGPAT3, AGPS, AGRN, AHCTF1, AHCY, AHCYL2, AHDC1, AHI1, AHNAK, AHNAK2, AHSA1,
AHSA2P, AIDA, AIFM3, AIG1, AIRE, AIRIM, AJM1, AJUBA, AK5, AK7, AK8, AKAP1, AKAP10, AKAP11, AKAP12, AKAP13, AKAP5, AKAP6, AKAP7, AKAP8, AKAP9, AKIP1, AKIRIN2, AKR1A1, AKR1B1,
AKR1B10, AKR1D1, AKR1E2, AKR7A2, AKT1, ALAD, ALAS1, ALDH16A1, ALDH1L2, ALDH2, ALDH5A1, ALG11, ALG12, ALG14, ALG1L2, ALG2, ALG3, ALG5, ALG6, ALG8, ALKAL2, ALKBH1, ALKBH3, ALKBH4, ALKBH7,
ALOX12, ALOX5AP, ALPK3, ALS2CL, ALX1, ALYREF, AMACR, AMBRA1, AMD1, AMDHD1, AMFR, AMIGO1, AMN1, AMOT, AMPD3, AMZ2, ANAPC16, ANAPC4, ANAPC5, ANGPT2, ANGPTL2, ANGPTL6, ANGPTL8, ANHX, ANK2,
ANKFY1, ANKH, ANKHD1, ANKHD1-EIF4EBP3, ANKIB1, ANKLE1, ANKLE2, ANKMY2, ANKRD10, ANKRD11, ANKRD12, ANKRD13A, ANKRD13B, ANKRD13C, ANKRD13C-DT, ANKRD13D, ANKRD16, ANKRD17, ANKRD22, ANKRD24, ANKRD26, ANKRD28, ANKRD29, ANKRD30A, ANKRD31,
ANKRD33, ANKRD35, ANKRD37, ANKRD40, ANKRD49, ANKRD52, ANKRD54, ANKRD9, ANKS1A, ANKS1B, ANKS6, ANKZF1, ANLN, ANO4, ANO5, ANO6, ANO9, ANP32A, ANP32B, ANTKMT, ANTXR1, ANTXR2, ANTXRL, ANXA1, ANXA11,
ANXA2R, ANXA3, ANXA4, AOAH, AOC3, AP1S2, AP2M1, AP2S1, AP3B1, AP3B2, AP3M1, AP3M2, AP4B1, AP4E1, AP4M1, AP5B1, AP5M1, AP5S1, APAF1, APBA1, APBA3, APBB1, APBB1IP, APBB2, APC,
APC2, APCDD1, APELA, APEX1, API5, APIP, APLF, APLN, APLP2, APMAP, APOB, APOBEC3C, APOBEC3D, APOBEC3G, APOBEC3H, APOBR, APOC2, APOL3, APOLD1, APOO, APPL1, APPL2, APTX, AQP3, AQP5,
AR, ARAP1, ARAP2, ARAP3, ARB2A, ARF1, ARF3, ARF6, ARFGAP2, ARFGEF1, ARFGEF2, ARFIP1, ARFIP2, ARFRP1, ARGFX, ARGLU1, ARHGAP1, ARHGAP10, ARHGAP12, ARHGAP18, ARHGAP19, ARHGAP21, ARHGAP22, ARHGAP24, ARHGAP26,
ARHGAP28, ARHGAP30, ARHGAP31, ARHGAP32, ARHGAP42, ARHGAP9, ARHGDIB, ARHGEF1, ARHGEF11, ARHGEF12, ARHGEF18, ARHGEF25, ARHGEF3, ARHGEF37, ARID1A, ARID2, ARID3B, ARID3C, ARID4B, ARID5B, ARIH1, ARIH2, ARL1, ARL10, ARL11,
ARL15, ARL2BP, ARL3, ARL4A, ARL4C, ARL5A, ARL5B, ARL5C, ARL6IP1, ARL6IP5, ARL6IP6, ARMC1, ARMC10, ARMC2, ARMC3, ARMC5, ARMC6, ARMC7, ARMC8, ARMCX4, ARMH1, ARMH3, ARMH4, ARNT, ARPC1A,
ARPC2, ARPC3, ARPC4, ARPC4-TTLL3, ARPC5, ARPC5L, ARRB1, ARRDC1, ARRDC2, ARSA, ARSG, ART4, ARV1, AS3MT, ASAP1, ASAP2, ASB1, ASB13, ASB3, ASB6, ASB7, ASCC2, ASDURF, ASF1A, ASF1B,
ASH1L, ASH2L, ASIC4, ASNSD1, ASPHD1, ASPHD2, ASPSCR1, ASRGL1, ASXL1, ASXL2, ATAD2, ATAD2B, ATAD3A, ATF1, ATF2, ATF3, ATF7, ATF7-NPFF, ATF7IP, ATG10, ATG14, ATG16L1, ATG16L2, ATG2A, ATG3,
ATG4B, ATG4C, ATG4D, ATG5, ATG7, ATG9A, ATL1, ATL2, ATM, ATMIN, ATN1, ATOH8, ATOX1, ATP10D, ATP11A, ATP11B, ATP13A1, ATP13A2, ATP13A4, ATP1A1, ATP1A3, ATP1B1, ATP2A1, ATP2A3, ATP2B1,
ATP2B4, ATP2C1, ATP5F1A, ATP5F1B, ATP5F1C, ATP5F1D, ATP5F1E, ATP5IF1, ATP5MC2, ATP5MK, ATP5PD, ATP5PF, ATP6AP1, ATP6AP1L, ATP6V0A1, ATP6V0A2, ATP6V0C, ATP6V0D1, ATP6V1A, ATP6V1C1, ATP6V1G1, ATP6V1H, ATP7A, ATP7B, ATP8A1,
ATP8B1, ATP8B2, ATPAF2, ATPSCKMT, ATR, ATRAID, ATRIP, ATRN, ATRNL1, ATXN2, ATXN2L, ATXN7, ATXN7L1, ATXN7L3B, AUNIP, AURKA, AURKAIP1, AUTS2, AVL9, AVPI1, AVPR1A, AVPR1B, AVPR2, AWAT2, AXDND1,
AXIN1, AXIN2, AZI2, B3GALNT2, B3GALT6, B3GAT1, B3GAT3, B3GLCT, B3GNT2, B3GNT4, B3GNT6, B4GALNT3, B4GALNT4, B4GALT1, B4GALT3, B4GALT5, B4GALT7, B9D2, BACE1, BACH2, BAD, BAG1, BAG3, BAG4, BAG5,
BAHCC1, BAIAP2L1, BAK1, BANF1, BAP1, BAP18, BARD1, BARHL2, BATF3, BAX, BAZ1B, BBIP1, BBLN, BBOF1, BBS1, BBS10, BBS12, BBS2, BBS4, BCAP31, BCAR3, BCAS3, BCAS4, BCAT2, BCCIP,
BCDIN3D, BCHE, BCKDHB, BCKDK, BCL11A, BCL2, BCL2A1, BCL2L11, BCL2L13, BCL2L2, BCL6B, BCLAF1, BCR, BDNF, BEAN1, BECN1, BEGAIN, BEND3, BEND6, BEND7, BEST3, BET1, BET1L, BFSP1, BHLHE23,
BHLHE40, BICD1, BICD2, BICDL1, BICRA, BICRAL, BIRC2, BIRC3, BIRC5, BKGD, BLMH, BLOC1S1, BLOC1S2, BLOC1S4, BLOC1S5, BLOC1S5-TXNDC5, BLTP3A, BLTP3B, BLVRA, BLZF1, BMI1, BMP2K, BMP3, BMP7, BMP8A,
BMPR1A, BMPR1B, BMPR2, BMS1, BNC2, BNIP3, BOD1L1, BOD1L2, BOLA3, BOP1, BORA, BORCS5, BORCS7, BORCS7-ASMT, BORCS8, BPGM, BPI, BPIFB6, BPIFC, BPTF, BRAP, BRCA1, BRCC3, BRD1, BRD3,
BRD4, BRD7, BRD9, BRDT, BRF2, BRI3, BRI3BP, BRIP1, BRIX1, BRK1, BRME1, BRMS1, BRMS1L, BRPF1, BRPF3, BRSK1, BRWD3, BST1, BST2, BTBD1, BTBD10, BTBD18, BTBD19, BTBD6, BTBD8,
BTF3, BTF3L4, BTG4, BTK, BTLA, BTN1A1, BTN3A2, BTRC, BUB1, BUB3, BUD13, BUD31, BYSL, BZW1, BZW2, C10orf105, C10orf143, C11orf24, C11orf65, C11orf68, C11orf71, C11orf91, C11orf97, C11orf98, C12orf60,
C13orf46, C15orf40, C15orf62, C16orf46, C16orf54, C16orf95, C17orf100, C18orf32, C18orf54, C19orf33, C19orf38, C19orf47, C19orf48P, C19orf85, C1orf159, C1orf174, C1orf232, C1orf50, C1orf52, C1orf74, C1QL1, C1QTNF6, C1QTNF7, C1R, C1RL,
C21orf58, C21orf91, C22orf15, C22orf46P, C2CD2, C2CD2L, C2CD3, C2CD5, C2orf68, C2orf72, C2orf76, C2orf81, C2orf92, C3AR1, C3orf38, C3orf70, C3orf80, C3orf85, C3orf86P, C4orf36, C4orf46, C5AR2, C5orf22, C5orf34, C5orf47,
C6orf120, C6orf52, C6orf62, C8G, C8orf33, C8orf48, C8orf76, C8orf88, C9, C9orf72, C9orf85, CA11, CA13, CA2, CAAP1, CAB39, CAB39L, CABLES1, CABLES2, CACHD1, CACNA1C, CACNA1F, CACNA1S, CACNA2D2, CACNG4,
CACTIN, CAGE1, CALCB, CALCOCO2, CALCRL, CALM1, CALM2, CALM3, CALML4, CALR, CAMK1D, CAMK2D, CAMK2G, CAMK2N2, CAMKMT, CAMLG, CAMP, CAMSAP1, CAMSAP2, CAND1, CANX, CAP1, CAPG, CAPN10, CAPN14,
CAPN3, CAPN5, CAPNS1, CAPRIN1, CAPRIN2, CAPZA1, CAPZA2, CAPZB, CARD11, CARD19, CARD6, CARINH, CARM1, CARMIL1, CARNMT1, CASC3, CASKIN1, CASKIN2, CASP10, CASP5, CASP7, CASP8, CASP9, CASS4, CASTOR1,
CAT, CATSPERD, CATSPERQ, CATSPERZ, CAVIN2, CBFA2T2, CBFA2T3, CBFB, CBL, CBLL1, CBR1, CBR4, CBX1, CBX2, CBX3, CBX4, CBX5, CBX6, CBX7, CBX8, CBY1, CC2D1B, CC2D2A, CC2D2B, CCAR2,
CCDC102B, CCDC107, CCDC117, CCDC121, CCDC124, CCDC126, CCDC127, CCDC13, CCDC134, CCDC137, CCDC138, CCDC140, CCDC142, CCDC148, CCDC15, CCDC159, CCDC163, CCDC167, CCDC171, CCDC174, CCDC183, CCDC185, CCDC186, CCDC187, CCDC191,
CCDC22, CCDC25, CCDC28A-AS1, CCDC30, CCDC38, CCDC40, CCDC42, CCDC43, CCDC47, CCDC50, CCDC59, CCDC6, CCDC61, CCDC62, CCDC66, CCDC7, CCDC71, CCDC71L, CCDC77, CCDC78, CCDC82, CCDC83, CCDC85A, CCDC85B, CCDC85C,
CCDC87, CCDC88A, CCDC88B, CCDC88C, CCDC90B, CCDC93, CCER2, CCL22, CCN3, CCNA1, CCNA2, CCNC, CCND2, CCNE1, CCNG2, CCNI, CCNJL, CCNK, CCNL2, CCNT1, CCNT2, CCPG1, CCR1, CCR2, CCR4,
CCR7, CCR8, CCRL2, CCS, CCSAP, CCSER1, CCSER2, CCT6A, CCT6B, CCT8, CD164, CD177, CD19, CD200R1, CD200R1L, CD207, CD22, CD226, CD244, CD248, CD27, CD274, CD276, CD28, CD2AP,
CD300C, CD300E, CD300LD, CD320, CD33, CD34, CD37, CD3D, CD3E, CD3G, CD4, CD46, CD47, CD48, CD52, CD53, CD55, CD59, CD63, CD68, CD69, CD72, CD80, CD83, CD9,
CD93, CD99L2, CDADC1, CDC123, CDC16, CDC20, CDC23, CDC25A, CDC25B, CDC25C, CDC26, CDC27, CDC37, CDC37L1, CDC40, CDC42, CDC42BPA, CDC42BPB, CDC42BPG, CDC42EP2, CDC42SE1, CDC45, CDC50A, CDC7, CDC73,
CDCA4, CDCA8, CDH1, CDH17, CDH2, CDH22, CDH5, CDK11A, CDK12, CDK13, CDK17, CDK19, CDK2AP1, CDK5R1, CDK5RAP2, CDK9, CDKN2AIP, CDKN2B, CDKN2C, CDNF, CDS1, CDV3, CEBPA, CEBPB, CEBPE,
CEBPG, CEBPZ, CEBPZOS, CECR2, CEL, CELF1, CELF3, CELF5, CELSR2, CELSR3, CEMIP, CEMIP2, CEMP1, CENPB, CENPF, CENPK, CENPL, CENPO, CENPQ, CENPS, CENPU, CENPV, CENPW, CENPX, CEP104,
CEP112, CEP126, CEP135, CEP170B, CEP19, CEP192, CEP290, CEP295, CEP295NL, CEP350, CEP41, CEP43, CEP44, CEP57, CEP63, CEP68, CEP76, CEP78, CEP83, CEP85, CEP85L, CEP95, CEP97, CERK, CERS6,
CES2, CES3, CETN3, CFAP157, CFAP184, CFAP20, CFAP206, CFAP20DC, CFAP210, CFAP298, CFAP298-TCP10L, CFAP299, CFAP410, CFAP418, CFAP43, CFAP45, CFAP53, CFAP57, CFAP58, CFAP61, CFAP74, CFAP96, CFAP97, CFAP97D1, CFAP97D2,
CFDP1, CFH, CFL2, CFP, CGAS, CGB2, CGGBP1, CHAC1, CHAC2, CHAF1A, CHAT, CHCHD1, CHCHD2, CHCHD3, CHCHD5, CHCHD6, CHCT1, CHD1, CHD1L, CHD3, CHD9, CHDH, CHEK2, CHERP, CHGB,
CHIC2, CHKA, CHKB-CPT1B, CHLSN, CHML, CHMP1A, CHMP1B, CHMP2A, CHMP2B, CHMP4B, CHMP5, CHMP6, CHMP7, CHP1, CHPF2, CHPT1, CHRAC1, CHRD, CHRM2, CHRM3, CHRNA2, CHRNA4, CHRNA5, CHST10, CHST11,
CHST14, CHST2, CHSY1, CHSY3, CHTF18, CHTF8, CHUK, CHURC1, CHURC1-FNTB, CIAO1, CIAO2A, CIAO2B, CIART, CIB1, CIB2, CIB3, CIDEB, CILK1, CIMIP4, CINP, CIP2A, CIPC, CIRBP, CIROP, CIRSR,
CISD1, CISD2, CISH, CITED2, CIZ1, CKAP2, CKAP2L, CKAP5, CKLF, CKLF-CMTM1, CKM, CKS1B, CKS2, CLASP1, CLASRP, CLC, CLCA1, CLCC1, CLCN2, CLCN3, CLCN6, CLDN1, CLDN16, CLDN20, CLDN22,
CLDN23, CLDN24, CLDND1, CLEC10A, CLEC11A, CLEC12A, CLEC16A, CLEC3A, CLEC4A, CLEC4C, CLEC4D, CLEC4E, CLEC9A, CLIC3, CLIC4, CLINT1, CLIP1, CLIP2, CLK1, CLMN, CLN3, CLN6, CLNK, CLNS1A, CLOCK,
CLP1, CLPS, CLPX, CLSTN2, CLTB, CLTC, CLUL1, CLXN, CLYBL, CMAS, CMC1, CMIP, CMPK1, CMTM2, CMTM4, CMTM7, CMTM8, CMTR1, CNBD2, CNGB1, CNIH1, CNN1, CNNM2, CNOT1, CNOT10,
CNOT11, CNOT2, CNOT4, CNOT6, CNOT6L, CNOT7, CNOT8, CNP, CNPY2, CNPY3, CNR2, CNST, CNTD1, CNTLN, CNTRL, COA1, COA5, COA6, COA8, COASY, COCH, COG2, COG8, COIL, COL16A1,
COL18A1, COL1A2, COL23A1, COL25A1, COL27A1, COL3A1, COL4A3, COL5A3, COLGALT1, COLGALT2, COMMD1, COMMD2, COMMD3, COMMD3-BMI1, COMMD6, COMMD7, COMMD8, COMTD1, COP1, COPA, COPB2, COPG1, COPG2, COPS2, COPS3,
COPS6, COPS7B, COQ10B, COQ2, COQ3, COQ4, COQ5, COQ9, CORO1B, COTL1, COX15, COX16, COX18, COX19, COX20, COX5A, COX5B, COX8A, COXFA4, COXFA4L2, CPA3, CPB1, CPEB2, CPEB3, CPLANE1,
CPLANE2, CPLX1, CPLX3, CPN2, CPNE1, CPNE2, CPNE5, CPNE7, CPOX, CPQ, CPSF1, CPSF3, CPSF4, CPSF7, CPT1A, CPT2, CPXM1, CR1, CRABP2, CRACD, CRACDL, CRAMP1, CRAT, CRBN, CREB1,
CREB3, CREB3L1, CREB3L3, CREBBP, CREBL2, CREBRF, CRELD1, CREM, CRIP1, CRIPAK, CRISPLD1, CRK, CRKL, CRLF3, CRLS1, CRNKL1, CROT, CRPPA, CRTAC1, CRTAP, CRTC2, CRTC3, CRY1, CRYBA4, CRYBB1,
CRYGB, CRYGN, CRYL1, CSE1L, CSF2RB, CSF3R, CSGALNACT2, CSK, CSKMT, CSNK1A1, CSRNP2, CST7, CSTF1, CSTF2, CSTF2T, CT55, CTBP1, CTBP2, CTCF, CTDSP1, CTDSP2, CTDSPL, CTH, CTHRC1, CTNNAL1,
CTNNBL1, CTNND1, CTNS, CTPS1, CTR9, CTRB2, CTSC, CTSG, CTSH, CTSZ, CTTNBP2NL, CTU1, CTU2, CUEDC1, CUEDC2, CUL2, CUL5, CUL9, CUX1, CWC15, CX3CL1, CXCL2, CXCL8, CXCR3, CXCR4,
CXCR5, CXorf38, CXorf58, CXorf65, CXXC5, CYB561, CYB561A3, CYB5B, CYB5D1, CYB5R1, CYB5R4, CYBA, CYBC1, CYFIP2, CYP20A1, CYP26A1, CYP2E1, CYP3A5, CYP4V2, CYREN, CYSTM1, CYTH1, CYTH3, CYTH4, CYTL1,
CYYR1, D2HGDH, DAAM1, DAB1, DACH1, DAD1, DAGLB, DALRD3, DAO, DAP, DAPK3, DARS2, DAZAP1, DAZAP2, DBF4, DBI, DBNDD1, DBNDD2, DBNL, DBP, DBR1, DCAF11, DCAF12L2, DCAF13, DCAF15,
DCAF16, DCAF17, DCAF4L1, DCAF5, DCAF7, DCAF8, DCBLD2, DCDC2, DCDC2C, DCHS1, DCLK2, DCLRE1A, DCLRE1B, DCLRE1C, DCP1A, DCP1B, DCPH1, DCSTAMP, DCT, DCTN4, DCTN5, DCTN6, DCUN1D2, DCUN1D4, DCUN1D5,
DCXR, DDHD1, DDHD2, DDIT3, DDIT4, DDX18, DDX19B, DDX21, DDX25, DDX27, DDX28, DDX31, DDX3X, DDX42, DDX46, DDX47, DDX49, DDX50, DDX54, DDX55, DDX59, DDX6, DDX60, DECR1, DEF6,
DEF8, DEFA6, DEFB118, DEK, DELE1, DEMA1, DENND1B, DENND2B, DENND2D, DENND3, DENND4A, DENND4C, DENND5A, DENND5B, DENND6B, DEPDC1, DEPDC1B, DEPDC4, DEPDC7, DERL1, DERPC, DESI1, DEXI, DFFB, DGCR2,
DGCR6L, DGCR8, DGKA, DGKD, DGKE, DGKG, DGKH, DGKQ, DGKZ, DGLUCY, DGUOK, DHCR7, DHDDS, DHFR, DHPS, DHRS13, DHRS3, DHRS4, DHTKD1, DHX29, DHX30, DHX35, DHX36, DHX40, DHX8,
DHX9, DIAPH1, DIAPH2, DIAPH3, DICER1, DIDO1, DIP2A, DIP2B, DIPK1A, DIPK1B, DIPK2A, DIS3, DISC1, DIXDC1, DKC1, DKK3, DLAT, DLD, DLEC1, DLEU1, DLK2, DLL3, DLL4, DLST, DLX1,
DLX2, DLX4, DMAC2L, DMAP1, DMC1, DMTF1, DMWD, DMXL2, DNAAF10, DNAAF11, DNAAF3, DNAAF5, DNAAF8, DNAAF9, DNAH12, DNAH8, DNAI1, DNAI3, DNAI4, DNAI7, DNAJA1, DNAJA2, DNAJB11, DNAJB13, DNAJB14,
DNAJB2, DNAJB6, DNAJB9, DNAJC1, DNAJC10, DNAJC13, DNAJC15, DNAJC16, DNAJC17, DNAJC19, DNAJC2, DNAJC24, DNAJC25, DNAJC25-GNG10, DNAJC27, DNAJC3, DNAJC5G, DNAL1, DNASE1, DNASE1L1, DNASE1L2, DNASE2B, DNER, DNLZ, DNM1,
DNM1L, DNM2, DNM3, DNMBP, DNMT3A, DNMT3B, DNPEP, DNPH1, DOCK1, DOCK10, DOCK11, DOCK2, DOCK3, DOCK4, DOCK5, DOCK7, DOCK8-AS1, DOCK9, DOK2, DOK6, DOLK, DOP1A, DPAGT1, DPCD, DPH3,
DPH6, DPM1, DPP3, DPP8, DPY19L3, DPY19L4, DPY30, DPYSL3, DR1, DRAM1, DRAP1, DRC10, DRC11L, DRC12, DRC3, DRC4, DRC8, DRD1, DRG1, DRG2, DRGX, DROSHA, DSC3, DSCC1, DSE,
DSP, DST, DSTN, DSTYK, DTHD1, DTL, DTNB, DTWD1, DUOX1, DUS1L, DUSP1, DUSP10, DUSP11, DUSP12, DUSP15, DUSP16, DUSP19, DUSP2, DUSP28, DUSP3, DUSP4, DUSP6, DUSP7, DVL1, DYNC1H1,
DYNC1LI1, DYNC2H1, DYNC2I1, DYNC2I2, DYNLL1, DYNLRB1, DYNLT2B, DYNLT4, DYNLT5, DYRK2, DYRK3, DYSF, DZANK1, DZIP3, E2F3, E2F4, E2F6, E2F7, EAF2, EAPP, EARS2, EBF4, EBPL, ECE1, ECHDC1,
ECHDC2, ECHS1, ECI2, ECT2, EDC4, EDDM13, EDEM1, EDF1, EDN1, EDRF1, EEA1, EED, EEF1A1, EEF1AKMT2, EEF1AKMT4-ECE2, EEF1E1, EEF1E1-BLOC1S5, EEF1G, EEF2, EEF2K, EEFSEC, EEIG1, EEIG2, EEPD1, EFCAB11,
EFCAB12, EFCAB14, EFCAB7, EFHB, EFHC2, EFHD1, EFHD2, EFL1, EFNA1, EFNA2, EFNA3, EFNA5, EFNB1, EFNB2, EFR3A, EGF, EGFL7, EGLN2, EGR1, EGR3, EHBP1L1, EHD1, EHD3, EHF, EHHADH,
EHMT1, EIF1AD, EIF1B, EIF2A, EIF2AK1, EIF2AK4, EIF2B1, EIF2B2, EIF2B3, EIF2B4, EIF2B5, EIF2D, EIF2S2, EIF2S3, EIF3A, EIF3D, EIF3G, EIF3K, EIF3M, EIF4A1, EIF4A2, EIF4A3, EIF4B, EIF4E, EIF4EBP1,
EIF4ENIF1, EIF4G3, EIF4H, EIF5, EIF5A2, EIF5B, EIPR1, ELAC1, ELAC2, ELAPOR1, ELAPOR2, ELAVL1, ELAVL3, ELF1, ELF2, ELF4, ELK1, ELK3, ELK4, ELL, ELL3, ELN, ELOA, ELOB, ELOVL1,
ELOVL7, ELP1, ELP2, ELP6, EMC1, EMC2, EMC3, EMC4, EMC6, EMC7, EMC8, EMC9, EMCN, EMD, EME1, EMG1, EMID1, EMILIN2, EML1, EML3, EML6, EMX2, ENAH, ENDOG, ENDOV,
ENGASE, ENHO, ENKD1, ENOPH1, ENOSF1, ENPP3, ENTPD6, ENTPD7, ENTR1, ENY2, EOGT, EOLA1, EOLA2, EP300, EP400, EP400P1, EPB41, EPB41L4B, EPB41L5, EPB42, EPDR1, EPG5, EPHA1, EPHA3, EPHA5,
EPHA6, EPHB4, EPM2AIP1, EPOR, EPPIN, EPPK1, EPRS1, EPS15, EPS15L1, EPS8, EPSTI1, EPYC, ERAP1, ERAS, ERBIN, ERC1, ERCC1, ERCC3, ERCC4, ERCC6, ERCC6L, ERCC6L2, ERCC8, ERFE, ERG,
ERG28, ERGIC2, ERGIC3, ERH, ERICH6, ERICH6B, ERLEC1, ERLIN2, ERLN, ERMAP, ERMP1, ERP29, ERP44, ERVK3-1, ESCO1, ESD, ESF1, ESPL1, ESR2, ESRP1, ESRP2, ESRRA, ESYT1, ESYT3, ETAA1,
ETF1, ETFA, ETFB, ETFDH, ETFRF1, ETNK2, ETV2, ETV5, ETV6, EVA1B, EVA1C, EVI2A, EVL, EVPL, EWSR1, EXD1, EXD2, EXD3, EXOC2, EXOC3, EXOC3L1, EXOC3L2, EXOC6B, EXOC7, EXOC8,
EXOSC1, EXOSC4, EXOSC6, EXOSC9, EXT1, EXTL1, EXTL2, EYA3, EYA4, EZH1, EZH2, EZR, F2R, F2RL3, F3, F5, F7, F8, FA2H, FAABTP, FABP5, FABP6, FADD, FAF1, FAHD1,
FAHD2A, FAIM, FAM110A, FAM111A, FAM114A2, FAM117A, FAM117B, FAM120A, FAM124B, FAM131B, FAM131C, FAM133B, FAM13A, FAM149A, FAM149B1, FAM151B, FAM161A, FAM161B, FAM162A, FAM163A, FAM167A, FAM168B, FAM170B, FAM171A1, FAM180A,
FAM184B, FAM187A, FAM193A, FAM193B, FAM216A, FAM217B, FAM218A, FAM219A, FAM221A, FAM222A, FAM227B, FAM228B, FAM229B, FAM241A, FAM24A, FAM24B, FAM32A, FAM3C, FAM3D, FAM43A, FAM47C, FAM47E, FAM53A, FAM53B, FAM53C,
FAM76A, FAM76B, FAM78A, FAM89A, FAM8A1, FAM91A1, FAM9C, FANCB, FANCC, FANCD2, FANCE, FANCI, FANCL, FANCM, FANK1, FAR1, FARP1, FARP2, FAS, FASN, FASTKD2, FASTKD3, FASTKD5, FAXDC2, FBH1,
FBLIM1, FBLN2, FBLN5, FBRS, FBRSL1, FBXL12, FBXL13, FBXL14, FBXL16, FBXL17, FBXL18, FBXL19, FBXL3, FBXL5, FBXL9P, FBXO10, FBXO11, FBXO15, FBXO22, FBXO24, FBXO25, FBXO28, FBXO30, FBXO31, FBXO32,
FBXO33, FBXO36, FBXO38, FBXO39, FBXO4, FBXO41, FBXO42, FBXO43, FBXO48, FBXO5, FBXO6, FBXW11, FBXW2, FBXW4, FBXW5, FBXW7, FBXW8, FCER1G, FCGR2A, FCHO2, FCHSD1, FCHSD2, FCMR, FCN2, FCRL6,
FDPS, FDX1, FDX2, FDXR, FEM1A, FEM1B, FERMT1, FERMT3, FERRY3, FEV, FFAR2, FFAR3, FFAR4, FGD2, FGD3, FGD4, FGD5, FGF11, FGF12, FGF16, FGF2, FGF23, FGF3, FGF4, FGF5,
FGF9, FGFR3, FGL2, FHIP1A, FHIP1B, FHL3, FHOD1, FHOD3, FIBP, FICD, FIG4, FIGN, FIMP1, FIP1L1, FIS1, FITM2, FKBP15, FKBP1A, FKBP2, FKBP3, FKBP4, FKBP5, FKBP7, FKBP8, FKRP,
FKTN, FLAD1, FLCN, FLNC, FLT1, FLT3, FLT3LG, FLT4, FLVCR1, FLVCR2, FLYWCH2, FMC1, FMO5, FMR1, FN3K, FNBP1, FNBP1L, FNBP4, FNDC11, FNDC3A, FNDC3B, FNDC8, FNIP1, FNIP2, FOLH1,
FOSL1, FOXA1, FOXA3, FOXC1, FOXD3, FOXH1, FOXK1, FOXK2, FOXL2NB, FOXN2, FOXN3, FOXN4, FOXO1, FOXO3, FOXO6, FOXP2, FOXP4, FOXQ1, FOXRED1, FOXRED2, FOXS1, FPGT, FPR2, FRA10AC1, FRAS1,
FRAT2, FREM3, FRMD4B, FRMD6, FRMPD1, FRS2, FRS3, FRYL, FRZB, FSCN1, FSD1, FSD1L, FTH1, FTL, FUBP1, FUCA1, FUT4, FUT6, FUT7, FUZ, FXYD2, FXYD4, FXYD5, FYB1, FYCO1,
FYRD1, FYTTD1, FZD1, FZD6, FZD7, FZD8, FZR1, G2E3, G3BP1, G3BP2, G6PC3, GAA, GAB1, GABARAP, GABARAPL2, GABPB1, GABPB2, GAD2, GADD45B, GADD45G, GAK, GAL3ST4, GALE, GALK2, GALM,
GALNT1, GALNT10, GALNT11, GALNT12, GALNT15, GALNT3, GALNT4, GALNT6, GALNT7, GALT, GAMT, GAN, GAPT, GAPVD1, GAR1, GAREM1, GAREM2, GARIN1B, GARS1, GART, GAS1, GAS2, GAS2L1, GAS7, GASK1A,
GATAD1, GATAD2A, GATC, GATM, GBGT1, GBP4, GCA, GCAT, GCC1, GCC2, GCFC2, GCKR, GCLM, GCN1, GCSAM, GDAP1, GDAP1L1, GDAP2, GDF10, GDF15, GDF5, GDF9, GDI1, GDPD3, GDPD4,
GDPD5, GEMIN5, GEMIN6, GEMIN7, GEMIN8, GET1, GET4, GFAP, GFER, GFI1, GFOD2, GFPT2, GFRA3, GFRA4, GFRAL, GFUS, GGA1, GGA3, GGCT, GGCX, GGH, GGN, GGT7, GHDC, GHITM,
GHRL, GIGYF1, GIMAP1, GIMAP1-GIMAP5, GIMAP6, GIMAP8, GIN1, GINS4, GIPC1, GIPC2, GIPC3, GIT2, GJA3, GJB2, GJC3, GJD3, GK, GLA, GLB1, GLB1L, GLCCI1, GLE1, GLG1, GLI1, GLI3,
GLI4, GLIPR1L1, GLIS1, GLMN, GLO1, GLP1R, GLRA1, GLRX, GLRX3, GLT8D1, GLT8D2, GLTP, GLUD1, GLUL, GLYR1, GM2A, GMCL1, GMEB1, GMEB2, GMNN, GMPR, GNA11, GNA12, GNA13, GNA15,
GNAI2, GNAI3, GNAO1, GNAQ, GNAT1, GNAT2, GNB1, GNB1L, GNB4, GNB5, GNG10, GNG12, GNG5, GNGT2, GNPDA1, GNPDA2, GNPTAB, GNRH2, GNS, GOLGA3, GOLGA4, GOLGA5, GOLGA7B, GOLGB1, GOLIM4
